Therapeutic Target Database, successful target

Drugs by highest clinical status
Approved: Phenyltoloxamine (inhibitor)
Preclinical: LE-300 (antagonist)
Terminated: ZD-3638 (binder); GMC-283 (antagonist)
Investigative: beta-ergocriptine (agonist); [125I]SCH23982 (antagonist); SKF-83556 (antagonist); (+)-ADTN (agonist); 4-[2-(2-Benzyl-phenoxy)-ethyl]-morpholine (inhibitor); 1-(4-(4-phenyl-1-piperazinyl)butyl)indolin-2-one (inhibitor); N-propylnorapomorphine (agonist); 1-[2-(2-Benzyl-phenoxy)-ethyl]-pyrrolidine (inhibitor); 1-Dibenzo[b,f]oxepin-10-yl-4-methyl-piperazine (inhibitor); 1-[3-(2-Benzyl-phenoxy)-propyl]-pyrrolidine (inhibitor); STEPHOLIDINE (inhibitor); FLUTROLINE (inhibitor); 1-[2-(2-Benzyl-phenoxy)-ethyl]-piperidine (inhibitor); FLUMEZAPINE (inhibitor); ISOLOXAPINE (inhibitor); ISOCLOZAPINE (inhibitor); (+/-)-nantenine (inhibitor)

Function: Dopamine receptor whose activity is mediated by G proteins which activate adenylyl cyclase.
Class: GPCR rhodopsin
Synonyms: Dopamine receptor 5; DRD5; D1beta dopamine receptor; D(5)D(1B) dopamine receptor dopamine receptor; D(5) dopamine receptor
Gene: DRD5
Target: Dopamine D5 receptor (D5R)
